multiple synostoses syndrome 1
Homo sapiens, Alliance of Genome Resources disease annotations

A multiple synostoses syndrome is characterized by multiple joint fusions, usually commencing in the hands, conductive deafness, and characteristic facial features, including a broad, tubular-shaped nose and a thin upper vermilion and that has material basis in heterozygous mutation in the NOG gene on chromosome 17q22.

Identifier: DOID:0081317
Synonyms: DEAFNESS-SYMPHALANGISM SYNDROME OF HERRMANN; FACIOAUDIOSYMPHALANGISM SYNDROME; SYMPHALANGISM-BRACHYDACTYLY SYNDROME; SYNOSTOSES, MULTIPLE, WITH BRACHYDACTYLY; SYNS1; WL SYNDROME
Parent terms: is a brachydactyly; is a multiple synostoses syndrome; is a Distal Symphalangism; is a Deafness
Evidence codes: IAGP association of genotype and phenotype

Associated genes (2):
- GDF5 (growth differentiation factor 5): implicated, IAGP PMID:16532400
- NOG (noggin): implicated, IAGP PMID:10080184; IAGP PMID:16151340; IAGP
